Organism: Sus scrofa
Source: Gene Ontology annotations
Aspect: biological process
Evidence codes: IBA biological aspect of ancestor

Genes annotated directly (2):
- ICA1 (islet cell autoantigen 1): involved in, IBA
- ICA1L (islet cell autoantigen 1 like): involved in, IBA

GO term: membrane bending
A membrane organization process resulting in the bending of a membrane.
Identifier: GO:0097753
Parent terms: is a membrane organization
